Organism: Sus scrofa
Source: Gene Ontology annotations
Aspect: molecular function
Evidence codes: IBA biological aspect of ancestor; IEA electronic annotation; ISS sequence or structural similarity

Genes annotated directly (5):
- ACVRL1 (activin A receptor like type 1): enables, IBA
- HIPK2 (homeodomain interacting protein kinase 2): enables, IBA; IEA
- MEF2A (myocyte enhancer factor 2A): enables, ISS
- SMURF2: enables, IBA; IEA
- TGFBR1 (transforming growth factor beta receptor 1): enables, IBA; IEA

Genes annotated directly: enables, IEA (24):
ACVR1B, AXIN1, BMPR1B, CREB3L1, CTNNB1, DAB2, DROSHA, FERMT2, FOXH1, HMGA2, LOC100520248, PML, PURA, PURB, RANBP3L, SMAD2, SNW1, STUB1, TCF12, TGFBR3, USP15, ZBTB7A, ZC3H3, ZMIZ1

Genes annotated directly: enables, IEA; IBA (4):
SKI SKIL SKOR1 SKOR2

Further genes annotated to more specific terms (17):
- AXIN2 (axin 2)
- CITED1 (Cbp/p300 interacting transactivator with Glu/Asp rich carboxy-terminal domain 1)
- GATA4 (GATA binding protein 4)
- JUN (Jun proto-oncogene, AP-1 transcription factor subunit)
- LDLRAD4 (low density lipoprotein receptor class A domain containing 4)
- MEN1 (menin 1)
- MYOCD (myocardin)
- PMEPA1 (prostate transmembrane protein, androgen induced 1)
- RGCC (regulator of cell cycle)
- SMAD3
- SMAD4
- SMAD5
- SMAD6
- SMAD7
- SMAD9
- TRIM33 (tripartite motif containing 33)
- USP9X (ubiquitin specific peptidase 9 X-linked)

GO term: SMAD binding
Binding to a SMAD signaling protein.
Identifier: GO:0046332
Parent terms: is a protein binding
Child terms with annotated genes: co-SMAD binding (7); I-SMAD binding (12); R-SMAD binding (15)
